# PMC10993426__F1

Organism: Homo sapiens
Source: Harmonizome dataset PFOCR Pathway Figure Associations 2024
Set type: pathway
Association: protein-pathway associations extracted from figures in published literature
Measurement: association by literature curation

Metabolites, metabolic pathways and related metabolic genes that play the roles in apoptosis (Pathway Figure Optical Character Recognition, )

Genes (10):
- ETV4 (ETS variant transcription factor 4)
- APAF1 (apoptotic peptidase activating factor 1)
- TRADD (TNFRSF1A associated via death domain)
- TIGAR (TP53 induced glycolysis regulatory phosphatase)
- NAMPT (nicotinamide phosphoribosyltransferase)
- FADD (Fas associated via death domain)
- SCD (stearoyl-CoA desaturase)
- BAX (BCL2 associated X, apoptosis regulator)
- MTOR (mechanistic target of rapamycin kinase)
- ACLY (ATP citrate lyase)

Study: PMC10993426
Link: https://pfocr.wikipathways.org/figures/PMC10993426__F1.html
